Compound: PD227954
Species: Homo sapiens
Database: Probes & Drugs

Targets (8):
- NS5B: biochemical pActivity 4.82
- HTT (huntingtin): biochemical pActivity 4.85
- HSD17B10 (hydroxysteroid 17-beta dehydrogenase 10): biochemical pActivity 4.5
- KDM4E (lysine demethylase 4E): biochemical pActivity 5.5
- HPGD (15-hydroxyprostaglandin dehydrogenase): biochemical pActivity 4.5
- ALDH1A1 (aldehyde dehydrogenase 1 family member A1): biochemical pActivity 4.45
- GAA (alpha glucosidase): biochemical pActivity 4.45
- TSHR (thyroid stimulating hormone receptor): biochemical pActivity 5.5
